Compound: NSC-60339
Species: Homo sapiens
Database: Probes & Drugs

Targets (5):
- BCL2A1 (BCL2 related protein A1): biochemical pActivity 5.01
- KMT2A (lysine methyltransferase 2A): biochemical pActivity 4.4
- POLB (DNA polymerase beta): biochemical pActivity 6.05
- RPN1 (ribophorin I): biochemical pActivity 5.4
- UBE2N (ubiquitin conjugating enzyme E2 N): biochemical pActivity 5.62
